Organism: Homo sapiens
Source: Harmonizome dataset CTD Gene-Chemical Interactions
Set type: chemical
Association: gene-chemical associations by manual literature curation
Measurement: association by literature curation

Genes (11):
IVL PTGR1 NQO1 AKR7A3 GCLC NFE2L2 TXNRD1 GSR CAT PSMB5 TXN2

Gene set: 1,2-dithiol-3-thione
Link: http://ctdbase.org/detail.go?type=chem&acc=C049325
